infantile hypotonia with psychomotor retardation and characteristic facies-3
Xenopus laevis, Alliance of Genome Resources disease annotations

An autosomal recessive intellectual developmental disorder characterized by very poor, if any, psychomotor development, poor speech, inability to walk independently and onset at birth or in early infancy that has material basis in homozygous or compound heterozygous mutation in the TBCK gene on chromosome 4q24.

Identifier: DOID:0060935
Synonyms: IHPRF3; SYNDROMIC INFANTILE ENCEPHALOPATHY; TBCK-RELATED CONDITION; TBCK-RELATED DISORDERS; TBCK-related intellectual disability syndrome
Parent terms: is a autosomal recessive intellectual developmental disorder; is a Infantile Hypotonia with Psychomotor Retardation and Characteristic Facies
Evidence codes: IEA electronic annotation

Associated genes (1):
- tbck.L (TBC1 domain containing kinase L homeolog): implicated via orthology, IEA based on TBCK (Hsa)
